Organism: Homo sapiens
Source: miEAA, miRPathDB GO Biological process mature

microRNAs (5):
hsa-miR-125b-5p, hsa-miR-29b-3p, hsa-miR-3195, hsa-miR-376c-3p, hsa-miR-148a-3p

microRNA set: positive regulation of epidermis development
